Organism: Homo sapiens
Source: Human Reference Atlas ASCT+B tables
Organ: spleen
References: https://doi.org/10.4049/jimmunol.172.3.1455; https://doi.org/10.1186/s13059-019-1906-x

Gene markers (4):
FCGR3A+ NCR1+ CD160+ NCAM1+

Protein markers (4):
- Perforin+
- NKp30+
- CD56+/-
- CD16+

Cell type: NK Cell, spleen
Located in: Splenic Cord; Periarteriolar Lymphoid Sheath (PALS)
